Organism: Danio rerio
Source: Gene Ontology annotations
Aspect: molecular function
Evidence codes: IBA biological aspect of ancestor; IEA electronic annotation

Genes annotated directly (1):
- chka: enables, IEA; IBA

GO term: choline kinase activity
Catalysis of the reaction: ATP + choline = ADP + choline phosphate + 2 H+.
Identifier: GO:0004103
Parent terms: is a kinase activity; is a phosphotransferase activity, alcohol group as acceptor
